Organism: Rattus norvegicus
Source: Rat Genome Database disease ontology annotations
Evidence codes: ISO sequence orthology

Genes annotated directly (6):
- Ccm2 (CCM2 scaffold protein): ISO from ClinVar PMID:25741868
- Krit1 (KRIT1, ankyrin repeat containing): ISO from ClinVar PMID:10508515
- Phip (PHIP subunit of CUL4-Ring ligase complex): ISO from ClinVar PMID:25741868
- Septin9 (septin 9): ISO from ClinVar PMID:16186812
- Shoc2 (SHOC2 leucine-rich repeat scaffold protein): ISO from ClinVar PMID:22670144
- Sos1 (SOS Ras/Rac guanine nucleotide exchange factor 1): ISO from ClinVar PMID:17143282

Further genes annotated to more specific terms (18):
Pik3ca, Pah, Rft1, Pon1, Map3k3, Kdr, Col4a1, Fgb, Cand2, Flt1, Ptgis, Mecp2, Pten, Notch1, Notch3, Ace, Macf1, Pdcd10

Disease: cavernous hemangioma
A vascular anomaly that is a collection of tortuous BLOOD VESSELS and connective tissue. This tumor-like mass with the large vascular space is filled with blood and usually appears as a strawberry-like lesion in the subcutaneous areas of the face, extremities, or other regions of the body including the central nervous system.
Identifier: DOID:483
Synonyms: cavernoma; Cavernous Angioma; cavernous haemangioma; Cavernous Hemangiomas; Strawberry Hemangioma; Strawberry Hemangiomas
Parent terms: is a hemangioma; is a vascular hemostatic disease
Child terms with annotated genes: cerebral cavernous malformation (14); Supraumbilical Midabdominal Raphe and Facial Cavernous Hemangiomas (6)
